Organism: Rattus norvegicus
Source: Gene Ontology annotations
Aspect: molecular function
Evidence codes: IEA electronic annotation; ISO sequence orthology; ISS sequence or structural similarity

Genes annotated directly (1):
- Alpl (alkaline phosphatase, biomineralization associated): enables, IEA; ISS (occurs in brown adipose tissue; part of futile creatine cycle; positively regulates adaptive thermogenesis); ISS (occurs in brown adipose tissue; part of futile creatine cycle; positively regulates adaptive thermogenesis; has input N-phosphocreatinate(2-); has output creatine zwitterion); ISS; 1 more

GO term: phosphoamidase activity
Catalysis of the reaction: N-phosphocreatine + H2O = creatine + phosphate.
Identifier: GO:0050187
Parent terms: is a hydrolase activity, acting on phosphorus-nitrogen bonds
